Organism: Mus musculus
Source: Alliance of Genome Resources disease annotations
Evidence codes: IEA electronic annotation

Associated genes (2):
- Tnfrsf1b (tumor necrosis factor receptor superfamily, member 1b): marker via orthology, IEA based on TNFRSF1B (Hsa)
- Tnfrsf1a (tumor necrosis factor receptor superfamily, member 1a): marker via orthology, IEA based on TNFRSF1A (Hsa)

Disease: cryptogenic organizing pneumonia
An idiopathic interstitial pneumonia characterized by lung inflammation and scarring that obstructs the small airways and air sacs of the lungs (alveoli). A flu-like illness, with a cough, fever, a feeling of illness (malaise), fatigue, and weight loss, heralds the onset in about 50% of people. Frequent presence of crackling sounds (called Velcro crackles) when the doctor listens with a stethoscope.
Identifier: DOID:0050157
Synonyms: BOOP; bronchiolitis obliterans organising pneumonia; bronchiolitis obliterans organizing pneumonia; cryptogenic organising pneumonia; Cryptogenic organising pneumonitis; Cryptogenic Organizing Pneumonias
Parent terms: is a idiopathic interstitial pneumonia; is a Organizing Pneumonia
